# GO0045059 positive thymic t cell selection

Organism: Homo sapiens
Source: miEAA, miRWalk GO mature

microRNAs (15):
hsa-miR-484, hsa-miR-324-3p, hsa-miR-18a-3p, hsa-miR-320a-3p, hsa-miR-26b-5p, hsa-miR-34a-5p, hsa-miR-122-5p, hsa-miR-34c-5p, hsa-miR-186-5p, hsa-miR-335-5p, hsa-miR-331-3p, hsa-miR-34b-3p, hsa-miR-92a-3p, hsa-miR-183-5p, hsa-miR-1-3p
